Relations of Homo sapiens RASAL1 in MSigDB transcription factor motif sets, through Pathway Commons

RASAL1 has its expression controlled by ELF2; ELK1; ESRRA; ETS2; LEF1; MAFG; MYOD1; NFE2L1; NR2F2; NR6A1; PPARA; RORA; SF1; SMAD1; TCF3.